GO term: positive regulation of activin receptor signaling pathway
Species: Macaca mulatta
Database: Gene Ontology annotations
Description: Any process that activates or increases the frequency, rate or extent of the activity of any activin receptor signaling pathway.
Identifier: GO:0032927
Synonyms: positive regulation of activin receptor signalling pathway; up regulation of activin receptor signaling pathway; up-regulation of activin receptor signaling pathway; upregulation of activin receptor signaling pathway
Parent terms: is a regulation of activin receptor signaling pathway; is a positive regulation of transmembrane receptor protein serine/threonine kinase signaling pathway
Regulates: positively regulates activin receptor signaling pathway
Aspect: biological process
Evidence codes: IEA electronic annotation

Genes annotated directly (3):
- ACVR1B (activin A receptor type 1B): involved in, IEA
- ACVR2A (activin A receptor type 2A): involved in, IEA
- ACVR2B (activin A receptor type 2B): involved in, IEA
